# HT-115

Organism: Homo sapiens
Source: Harmonizome dataset COSMIC Cell Line Gene CNV Profiles
Set type: cell line
Association: gene-cell line associations by copy number variation of gene across cell lines
Measurement: copy number variation by microarray

Human colon carcinoma cell line. (BRENDA Tissue and Enzyme Source Ontology, BTO_0003460)

Low copy number (10):
SYTL4 ZNF182 ZNF630 SPACA5 SSX6P CCSER1 ZNF737 MACROD2 MACROD2-AS1 ZNF826P
